Organism: Mus musculus (genes given as human orthologs)
Source: Harmonizome dataset MPO Gene-Phenotype Associations
Set type: phenotype
Association: gene-phenotype associations from phenotyping studies of knockout mice
Measurement: association by various assays depending on phenotype

Genes (1770):
A1CF, AATF, ABCA1, ABCA3, ABCB10, ABCB7, ABCE1, ABI1, ACACA, ACADL, ACD, ACHE, ACLY, ACO1, ACTB, ACTC1, ACTL6A, ACTR3, ACVR1, ACVR1B, ACVR2A, ACVRL1, ADAM10, ADAM17, ADAMTS9,
ADAR, ADCY7, ADD1, ADGRA2, ADGRG6, ADGRL2, ADM, ADNP, ADRB1, AEBP1, AEBP2, AFDN, AFF4, AGO2, AGPAT3, AHCTF1, AIFM1, AIP, AKAP13, AKIRIN2, ALAS1, ALAS2, ALDH1A2, ALG13, ALG5,
ALPG, ALX4, AMBRA1, AMD1, AMN, AMOT, AMT, ANAPC2, ANGPT1, ANGPTL4, ANGPTL6, ANK1, ANK3, ANKRD11, ANKRD17, ANXA7, AP1G1, AP1M1, AP2M1, APAF1, APC, APEX1, APH1A, APLNR, APLP2,
APOB, APOH, AQP1, AQP5, ARAP3, ARC, ARF4, ARF6, ARFGEF2, ARFRP1, ARHGAP18, ARHGEF12, ARID1A, ARID3A, ARID3B, ARID4A, ARID4B, ARIH2, ARL13B, ARL3, ARMH3, ARNT, ARPC2, ARPC3, ARPC4,
ARRDC3, ASAH1, ASCL2, ASF1A, ASH2L, ASIP, ASXL1, ASXL2, ATAD3A, ATAD5, ATE1, ATM, ATMIN, ATOH8, ATP2A2, ATP2B1, ATP2C1, ATP5F1A, ATP6AP1, ATP6V0C, ATP7A, ATPAF2, ATR, ATRX, ATXN2,
AURKA, AURKB, AVIL, AXIN1, AXIN2, B3GALNT1, B3GNT5, B4GALT5, B9D1, B9D2, BAG1, BAG6, BAP1, BARD1, BARX1, BBS1, BBS4, BCAR1, BCL2L1, BCL2L11, BCL6, BCOR, BECN1, BICC1, BICRAL,
BIRC5, BIRC6, BLM, BMP10, BMP2, BMP4, BMP5, BMP8B, BMPR1A, BMPR2, BPTF, BRAF, BRAP, BRCA1, BRCA2, BRD1, BRD2, BRD4, BRD8, BRK1, BRPF3, BSG, BTF3, BUB1, BUB1B,
BUB3, BYSL, C1GALT1, C1GALT1C1, C1QBP, C2CD3, CABIN1, CACNA1C, CACNB2, CALCR, CALCRL, CALR, CAMLG, CAPN2, CAPN5, CAPNS1, CAPZB, CARM1, CASP3, CASP8, CASP8AP2, CASP9, CBFB, CBL, CBX1,
CC2D2A, CCBE1, CCDC134, CCDC137, CCDC174, CCDC47, CCDC86, CCM2, CCN1, CCN3, CCNA2, CCNB1, CCND1, CCNF, CCNK, CCNT2, CCT3, CD274, CDAN1, CDC20, CDC25A, CDC42, CDC45, CDC6, CDC7,
CDC73, CDCA8, CDH1, CDH2, CDH5, CDK1, CDK11A, CDK2, CDK2AP1, CDK7, CDK8, CDKN1C, CDS2, CDX2, CEBPB, CELSR1, CENPA, CENPC, CENPE, CENPU, CEP41, CERT1, CFL1, CFLAR, CHAF1A,
CHCHD3, CHD2, CHD7, CHD8, CHEK1, CHGA, CHKA, CHM, CHMP4B, CHMP5, CHORDC1, CHRD, CHST14, CHTF18, CIAO3, CIAPIN1, CIMAP3, CITED2, CKAP5, CLEC1B, CLNS1A, CLP1, CNBP, CNOT3, CNOT9,
COL1A1, COL2A1, COL3A1, COL4A1, COL4A2, COL5A1, COMMD1, COMMD10, COP1, COPG1, COPS2, COPS3, COPS5, COPS6, COPS8, COQ4, COQ7, COX15, COX17, CPAP, CPB2, CPSF3, CPT1A, CPT1B, CPVL,
CR1L, CRADD, CRB2, CREB1, CREBBP, CRIPT, CRIPTO, CRK, CRKL, CSE1L, CSF2, CSK, CSNK1A1, CSNK1D, CSNK2A1, CSNK2B, CTBP2, CTCF, CTDNEP1, CTNNA1, CTNNB1, CTTN, CUBN, CUL1, CUL3,
CUL4B, CUL7, CUX2, CXADR, CXCL12, CXCL14, CXCR4, CXXC1, CYCS, CYFIP1, CYP17A1, CYP26A1, CYP51A1, DAAM1, DAB1, DAB2, DAD1, DAG1, DAP3, DARS2, DAXX, DBH, DBI, DBNL, DCAF1,
DCTN1, DCTN5, DDAH1, DDB1, DDC, DDX11, DDX20, DDX21, DDX5, DERL1, DGCR8, DHCR24, DHCR7, DHX29, DHX36, DHX58, DHX9, DIAPH3, DICER1, DIDO1, DIO3, DISP1, DLC1, DLD, DLL1,
DLL4, DLX3, DLX5, DMAP1, DMBT1, DNA2, DNAAF4, DNAJA3, DNAJB6, DNAJC17, DNAJC24, DNM1L, DNM2, DNMT1, DNMT3B, DNMT3L, DOCK1, DONSON, DOT1L, DPAGT1, DPH1, DPH3, DPY30, DRAP1, DROSHA,
DSC3, DSCAM, DSG2, DSP, DTL, DUSP9, DYNC1H1, DYNC1I2, DYNC2H1, DYNC2LI1, DYNLRB1, DYRK1A, DZIP1, DZIP3, E2F3, E4F1, EARS2, EBP, ECE1, ECSIT, ECT2, EDA, EDC4, EDNRB, EEF1E1,
EFEMP2, EFNB2, EGFL7, EGFR, EGLN1, EHMT1, EHMT2, EI24, EIF2AK3, EIF2B2, EIF2S2, EIF3M, EIF4G2, EIF6, ELAVL1, ELF3, ELF5, ELL, ELOA, ELOVL4, ELP1, EMG1, ENDOG, ENG, ENO1,
ENPP2, EOMES, EP300, EP400, EPAS1, EPB41L5, EPCAM, EPHB4, EPO, EPOR, ERBB2, ERBB3, ERBB4, ERC1, ERCC1, ERCC2, ERCC3, ERF, ERG, ERN1, ESCO2, ESPL1, ESRRB, ETS1, ETS2,
ETV2, ETV5, ETV6, EVX1, EXOC4, EXT1, EXT2, EXTL3, EZH2, F10, F11R, F2, F2R, F3, F5, FADD, FAF1, FAM20B, FANCL, FARSA, FASN, FBL, FBN1, FBXL20, FBXL5,
FBXO5, FBXW7, FBXW8, FDFT1, FECH, FEN1, FENDRR, FERMT2, FES, FGF10, FGF16, FGF19, FGF4, FGF8, FGFR1, FGFR2, FGFR3, FGFRL1, FGL2, FH, FHOD3, FIGN, FKBP1A, FKBP4, FKBP8,
FKRP, FKTN, FLCN, FLI1, FLII, FLNA, FLNB, FLRT2, FLRT3, FLT1, FLT4, FLVCR1, FN1, FNTB, FOLR1, FOSL1, FOXA2, FOXB1, FOXC2, FOXD3, FOXF1, FOXH1, FOXI3, FOXJ1, FOXM1,
FOXO1, FOXP1, FOXP2, FOXP4, FOXQ1, FRAS1, FREM1, FREM2, FRS2, FRYL, FTH1, FURIN, FUZ, FXN, FYN, FZD5, FZR1, G2E3, G6PD, GAB1, GABPA, GABPB1, GABRG2, GADD45GIP1, GAK,
GALNT1, GAPDH, GARS1, GATA1, GATA2, GATA3, GATA4, GATA6, GATAD2A, GATC, GBE1, GBF1, GCGR, GCK, GCLC, GCM1, GCM2, GDF1, GDF3, GEMIN2, GET3, GFI1B, GFM1, GFUS, GGA2,
GGCX, GGN, GINS1, GINS4, GJA1, GJB2, GJB3, GJB5, GJC1, GLE1, GLI2, GLI3, GLMN, GLRX3, GLUL, GMNN, GNA13, GNAS, GNB1, GNB1L, GNE, GNL3, GNPNAT1, GPD2, GPI,
GPR107, GPR161, GPX4, GRB2, GRHL2, GRIP1, GRK2, GSK3B, GSN, GSS, GTF2A1, GTF2I, GTF2IRD1, GTF3C1, GTF3C5, GUCY1B1, H2AZ1, HAND1, HAND2, HAS2, HAT1, HAUS3, HBZ, HCN4, HDAC1,
HDAC2, HDAC3, HDAC7, HDHD2, HEG1, HEMK2, HERC2, HES1, HEXIM1, HGF, HGS, HHAT, HHEX, HIC1, HIF1A, HIKESHI, HINFP, HIRA, HK2, HLA-DOA, HLX, HMBS, HMGCL, HMGCR, HMGN1,
HMOX1, HNF1A, HNF1B, HNF4A, HNRNPC, HNRNPL, HNRNPU, HOPX, HOXA13, HOXB4, HS6ST1, HSBP1, HSD17B12, HSD17B2, HSD17B7, HSF1, HSF2, HSP90AB1, HSP90B1, HSPA5, HSPD1, HSPG2, HTR2B, HTT, HUS1,
HUWE1, HYOU1, ICMT, IFT122, IFT140, IFT172, IFT20, IFT38, IFT52, IFT54, IFT57, IFT88, IGF1, IGF2, IGF2R, IHH, IKBKB, IKBKG, IKZF1, IL11RA, IL6ST, ILF2, ILK, IMPA1, IMPDH2,
INCENP, INPP5E, INPP5K, INSM1, INTS1, INTS2, INTS6, INTU, IPMK, IPO9, IPPK, ISL1, ITGA4, ITGA5, ITGA7, ITGAV, ITGB1, ITGB8, ITPA, ITPR1, ITSN1, JAG1, JAK2, JAM3, JARID2,
JMJD6, JPH2, JUN, JUP, KAT14, KAT2A, KAT5, KAT6A, KAT7, KAT8, KCNA1, KCNH2, KCNK5, KCNN2, KCNQ2, KCNQ3, KCNQ5, KCTD10, KDM1A, KDM2B, KDM6A, KDM8, KDR, KIAA0586, KIDINS220,
KIF11, KIF16B, KIF1B, KIF20B, KIF22, KIF3A, KIF3B, KIF5B, KIFAP3, KIT, KITLG, KLF1, KLF2, KLF3, KLF5, KLF6, KLHL21, KMT2A, KMT2B, KMT2C, KMT2D, KMT5A, KMT5B, KNL1, KPNB1,
KRAS, KRIT1, KRT8, L1CAM, L3MBTL2, LAMA1, LAMA5, LAMB1, LAMC1, LAMTOR1, LAMTOR2, LARP7, LATS1, LATS2, LBR, LBX1, LCMT1, LDB1, LDHA, LEFTY1, LEFTY2, LEMD3, LFNG, LGR4, LHX1,
LHX2, LHX3, LIAS, LIFR, LIG1, LIG3, LIG4, LIMS1, LIN9, LMO2, LMO4, LMTK2, LMX1A, LPAR4, LRP1, LRP1B, LRP6, LRPPRC, LSM10, LSM11, LSM4, LSR, LTBP1, LTBP2, LTN1,
LUZP1, LY6E, MAB21L2, MACF1, MAD1L1, MAD2L1, MAD2L2, MAF, MAFG, MAGOH, MAP1B, MAP2K1, MAP2K4, MAP2K5, MAP2K7, MAP3K1, MAP3K3, MAP3K4, MAP3K7, MAP3K8, MAP4K4, MAPK1, MAPK14, MAPK7, MAPK8IP1,
MAPKAP1, MASTL, MAX, MB, MBD3, MBD4, MBTPS1, MCL1, MCM10, MCM2, MCM3, MCM3AP, MCM4, MCM5, MCM6, MCM7, MCM9, MCOLN3, MDFI, MDH1, MDM2, MDM4, MDN1, MECOM, MECR,
MED1, MED12, MED21, MED22, MED23, MED24, MED31, MEF2C, MEG3, MEGF8, MEIS1, MEN1, MEP1B, MESP1, MESP2, MET, METAP2, MFN1, MFN2, MGAT1, MGAT2, MGRN1, MIB1, MIR205, MIS18A,
MIXL1, MKKS, MKS1, MLLT1, MLPH, MLST8, MMP14, MNAT1, MORF4L1, MPI, MRC1, MRE11, MRTFA, MRTFB, MSGN1, MSI2, MSMO1, MST1R, MTA2, MTAP, MTBP, MTCH2, MTERF3, MTERF4, MTF1,
MTHFD1, MTHFD1L, MTHFD2, MTHFS, MTMR2, MTOR, MTR, MTRF1L, MTTP, MYB, MYBBP1A, MYBL2, MYC, MYCN, MYH10, MYH6, MYH9, MYL1, MYL2, MYL7, MYO18B, MYO1E, MYOCD, NACA, NAMPT,
NANOG, NAPA, NASP, NAT10, NBN, NCAM1, NCAPG2, NCAPH, NCAPH2, NCDN, NCF4, NCKAP1, NCOA6, NCOR1, NCOR2, NCSTN, NDEL1, NDST1, NDUFA13, NDUFA5, NDUFAF7, NDUFB8, NDUFS3, NDUFV2, NEDD4,
NEK7, NELFB, NELL1, NES, NF1, NF2, NFAT5, NFATC1, NFATC3, NFE2L1, NFKBIZ, NFYA, NHERF1, NHP2, NIP7, NKX2-5, NLE1, NLK, NMNAT1, NMT1, NOA1, NOC3L, NODAL, NOG, NOTCH1,
NOTCH2, NPHP3, NPLOC4, NPM1, NPR2, NPRL3, NR2C2, NR2F2, NR4A3, NR5A2, NR6A1, NRBP1, NRDE2, NRF1, NRG1, NRP1, NRP2, NSD1, NSDHL, NSRP1, NUAK2, NUMA1, NUMB, NUP133, NUP155,
NUP214, NUP62, NUP85, NUSAP1, OCA2, ODC1, ODF2, OGDH, OPA1, OPTN, ORAI1, OSR1, OTULIN, OTX2, OVOL1, OVOL2, OXSR1, P4HA1, PAFAH1B1, PAK1IP1, PAK4, PALB2, PALLD, PAM, PAN2,
PARD3, PARG, PARP1, PARVA, PATZ1, PAX2, PAX3, PAX6, PAXIP1, PBRM1, PBX1, PCNA, PCSK1, PCSK5, PCSK6, PCYT1A, PCYT2, PDCD10, PDCD2, PDE2A, PDGFA, PDGFB, PDGFRA, PDGFRB, PDHA1,
PDIA3, PDLIM3, PDPK1, PDPN, PDS5A, PDS5B, PDSS2, PDXK, PEG10, PEG3, PELO, PEPD, PES1, PEX14, PFAS, PFDN2, PFKFB3, PFN1, PGAP1, PGM3, PHACTR4, PHB1, PHB2, PHF13, PHF5A,
PHGDH, PHOX2B, PI4KA, PIGA, PIK3C3, PIK3CA, PIK3CB, PIK3R4, PIKFYVE, PINX1, PIP5K1C, PISD, PITPNB, PITRM1, PITX1, PITX2, PKD1, PKD1L1, PKD2, PKHD1, PKM, PKNOX1, PKP2, PLA2G3, PLAGL1,
PLCB3, PLCG1, PLEC, PLK1, PLK4, PLOD3, PLPP3, PLRG1, PLVAP, PLXNB2, PMM2, PMPCB, PNN, PNO1, PNP, PNPLA6, PNPLA8, PNPT1, POFUT1, POFUT2, POGLUT1, POLB, POLD1, POLE, POLG,
POLG2, POLR1B, POLR1E, POLR2A, POLR3F, POMC, POMT1, POMT2, PON3, POP4, POR, PORCN, POT1, POU2F1, POU5F1, PPARD, PPARG, PPHLN1, PPIA, PPM1B, PPM1D, PPP1R10, PPP1R12A, PPP1R14C, PPP1R3C,
PPP1R8, PPP2CA, PPP2R1A, PPP3R1, PPP4C, PPRC1, PRC1, PRDM1, PRDM16, PRDM6, PRICKLE1, PRKAR1A, PRKCI, PRKCSH, PRKD1, PRKRA, PRMT1, PRMT5, PROCR, PROS1, PROX1, PRPF19, PRPF3, PRPF31, PSAP,
PSEN1, PSMC1, PSMC3, PSMC4, PSMD4, PSMD7, PSMG1, PTBP1, PTCH1, PTEN, PTGIR, PTH1R, PTK2, PTPMT1, PTPN11, PTPN12, PTPN23, PTPN9, PTPRB, PTPRJ, PXN, QKI, RAB23, RAB5C, RAC1,
RACGAP1, RAD17, RAD21, RAD50, RAD51, RAD51B, RAD51C, RAD51D, RAD54L2, RAD9A, RAD9B, RAE1, RAF1, RAI1, RALGAPB, RAMP2, RANGAP1, RAP1A, RAP1B, RAPGEF1, RAPGEF2, RARS1, RASA1, RASA3, RASIP1,
RB1, RB1CC1, RBBP6, RBBP8, RBL2, RBM15, RBM19, RBM39, RBMS1, RBPJ, RBX1, RCE1, RCOR1, RDH10, REC8, RECK, RECQL4, RELA, RERE, RESP18, REST, REV1, REV3L, RFK, RFX1,
RFX3, RGMA, RGPD1, RGS14, RGS4, RHBDF1, RHEB, RIC8A, RICTOR, RIF1, RIGI, RINT1, RLIM, RMI1, RMRP, RNASEH1, RNASEH2B, RNASEH2C, RNF111, RNF2, RNF31, RNF4, RNF7, ROCK1, ROCK2,
RPA1, RPAP2, RPL24, RPL27A, RPL38, RPN2, RPS19, RPS20, RPSA, RPTOR, RRN3, RSPO3, RTEL1, RTF1, RTL1, RTN4, RTTN, RUNX1, RUNX2, RXRA, RXRB, RYBP, RYR1, RYR2, S100A4,
S100A8, S1PR1, S1PR4, SAFB, SALL1, SALL4, SAP130, SAV1, SBDS, SCN5A, SCO1, SCO2, SCRIB, SDHC, SDHD, SEC24B, SEC24D, SEC63, SECISBP2, SEH1L, SEL1L, SEMA3A, SEMA5A, SENP1, SENP2,
SENP6, SEPTIN9, SERPINB5, SERPINC1, SERPIND1, SERPINH1, SETD1A, SETD1B, SETD2, SETD7, SETDB1, SF1, SF3A1, SF3B1, SF3B2, SGO1, SHB, SHC1, SHH, SHOC2, SHOX2, SIN3A, SIRT1, SKI, SKIC2,
SKIL, SKOR2, SLC16A1, SLC19A1, SLC20A1, SLC25A19, SLC25A26, SLC25A37, SLC27A4, SLC2A1, SLC2A3, SLC2A8, SLC2A9, SLC30A1, SLC31A1, SLC34A2, SLC39A4, SLC3A2, SLC40A1, SLC5A6, SLC6A9, SLC8A1, SLX4, SMAD1, SMAD2,
SMAD4, SMAD5, SMARCA4, SMARCA5, SMARCB1, SMARCC1, SMARCE1, SMC3, SMCHD1, SMG1, SMG6, SMN1, SMO, SMYD1, SNAI1, SNAP23, SNF8, SNRNP200, SNX13, SNX27, SOCS3, SOD2, SOS1, SOX10, SOX17,
SOX18, SOX2, SOX4, SOX7, SOX9, SP1, SP2, SPDEF, SPEG, SPEN, SPI1, SPIC, SPINT1, SPINT2, SPOUT1, SPR, SPTA1, SPTAN1, SPTB, SPTBN1, SPTLC1, SPTLC2, SQLE, SRD5A3, SREBF1,
SREBF2, SRF, SRRT, SRSF1, SRSF10, SRSF2, SRSF3, SRSF7, SS18, SSB, SSBP1, SSBP3, SSRP1, STAG1, STAT3, STIL, STIM1, STIP1, STK11, STRAP, STX1A, STX4, STXBP3, STXBP5, SUDS3,
SUFU, SULF2, SUMO1, SUPT3H, SUPT7L, SUPV3L1, SURF1, SUZ12, SYF2, SYMPK, SYT5, SYVN1, TAB1, TAB2, TACC3, TADA3, TAF10, TAF4, TAF6, TAF7, TAF8, TAL1, TANC2, TARDBP, TASP1,
TAX1BP1, TBC1D14, TBK1, TBP, TBX2, TBX20, TBX3, TBX4, TBX5, TBX6, TBXT, TCEA1, TCF7L1, TCF7L2, TCTN1, TDG, TEAD1, TEAD2, TEAD4, TEK, TELO2, TENM4, TERC, TERF1, TERF2,
TERF2IP, TET1, TFAM, TFAP2C, TFAP4, TFB1M, TFDP1, TFEB, TFPI, TFRC, TGFB1, TGFBR1, TGFBR2, TGFBR3, TGIF1, TGS1, TH, THAP11, THBD, THBS1, THOC1, THOC5, THRA, TIAL1, TIE1,
TIMELESS, TIMM23, TINF2, TJP2, TKT, TLE3, TLL1, TLN1, TLX2, TMED10, TMED2, TMEM100, TMEM107, TMEM14C, TMEM231, TMOD1, TMOD3, TMSB4X, TNIP1, TNNT2, TNPO3, TNRC6A, TOP1, TOP3A, TOPBP1,
TP53, TP53BP2, TP63, TP73, TPI1, TPM1, TPM3, TPT1, TPX2, TRA2B, TRAF2, TRAF4, TRAIP, TRIM28, TRIM33, TRIM71, TRIO, TRIOBP, TRIP12, TRO, TRPC4AP, TRPM6, TRPM7, TRRAP, TRUB2,
TSC1, TSC2, TSFM, TSG101, TSHR, TSHZ2, TSIX, TTBK2, TTN, TTYH1, TUBB2B, TUBG1, TULP3, TWIST1, TWNK, TWSG1, TXN, TXN2, TXNRD1, TXNRD2, TYR, TYRP1, UBA2, UBA3, UBA5,
UBA6, UBC, UBE2A, UBE2I, UBE2L3, UBE2N, UBE2Q1, UBE4B, UBP1, UBR2, UBR3, UBR4, UBR5, UCHL5, UFL1, UGCG, UGDH, UHRF1, UNC45B, UNC5B, UPF1, UPF2, UROD, UROS, USE1,
USO1, USP16, USP22, USP5, USP7, USP8, UXS1, VANGL2, VAV1, VCAM1, VCAN, VCL, VCP, VDAC1, VEGFA, VEGFC, VEZF1, VEZT, VHL, VIRMA, VPS13D, VPS26A, VPS33B, VPS35, VPS41,
VPS51, VPS52, VPS53, VPS54, VPS72, WAPL, WASF2, WASHC1, WASL, WDR1, WDR19, WDR3, WDR35, WDR36, WDR48, WDR55, WDR77, WDR83, WDTC1, WEE1, WFS1, WLS, WNK1, WNT1, WNT11,
WNT3, WNT3A, WNT7A, WNT7B, WT1, WTAP, WWTR1, XAB2, XBP1, XIAP, XIST, XPA, XPNPEP1, XRCC1, XRCC2, XRCC4, XRCC5, YAP1, YBX1, YWHAQ, YY1, ZBTB17, ZBTB7A, ZEB2, ZFAT,
ZFHX3, ZFP36L1, ZFP42, ZFP57, ZFPM1, ZFPM2, ZFR, ZFX, ZIC2, ZIC3, ZMIZ1, ZNF148, ZNF24, ZNF274, ZNF281, ZNF335, ZNF394, ZNF48, ZNF830, ZPR1

Gene list: prenatal lethality
death anytime between fertilization and birth (Mus: approximately E18.5) (Mammalian Phenotype Ontology, MP_0002080)
Link: http://www.informatics.jax.org/searches/Phat.cgi?id=MP:0002080
